Compound: PHTHALAZINONE
Species: Homo sapiens
Database: Probes & Drugs

Targets (5):
- ALDH1A1 (aldehyde dehydrogenase 1 family member A1): biochemical pActivity 4.4
- HSD17B10 (hydroxysteroid 17-beta dehydrogenase 10): biochemical pActivity 4.5
- PARP1 (poly(ADP-ribose) polymerase 1): biochemical pActivity 4.92
- PDE4B (phosphodiesterase 4B): biochemical pActivity 6.28
- RORC (RAR related orphan receptor C): biochemical pActivity 4.58
